Organism: Candida dubliniensis CD36
Source: Gene Ontology annotations
Aspect: molecular function
Evidence codes: IEA electronic annotation

Genes annotated directly (1):
- RAS1 (Ras family GTPase): enables, IEA

GO term: UTP binding
Binding to UTP, uridine 5'-triphosphate.
Identifier: GO:0002134
Parent terms: is a pyrimidine ribonucleotide binding; is a anion binding
